Relations of Homo sapiens RBBP5 in MSigDB transcription factor motif sets, through Pathway Commons

RBBP5 has its expression controlled by ELK1; STAT6.